Gene set: SH2D4A
Species: Homo sapiens
Database: Harmonizome dataset Pathway Commons Protein-Protein Interactions
Description: SH2 domain containing 4A.  (NCBI Entrez Gene Database, 63898)
Link: http://www.ncbi.nlm.nih.gov/gene/63898
Set type: interacting protein
Association: protein-protein associations from low-throughput or high-throughput protein-protein interaction data
Measurement: association by data aggregation

Genes (22):
DBNL GRB2 HCLS1 PPP1R12B PPP1R8 HDGF CDK1 PPP1CA SH3GL1 PPP1R12C PPP1CB PPP1R7 AURKB UBC PPP1R2 LYN PPP1R12A SUMO2 MAGEA11 YLPM1 PPP1R10 ASNS
